IRF1 (interferon regulatory factor 1)
Homo sapiens, ChEA3 tissue library, ovary

Content: genes co-expressed with the factor in samples of this tissue

Co-expressed genes (300):
PSMB9, HLA-E, IFITM1, PSMB8, CTSS, GBP4, GBP2, B3GNT7, PER2, HLA-DQB1, IRF9, HCST, UBA7, GBP1, SUSD6, IFI27, ELF3, ISG20, CD74, PSMB10, CCL5, CD82, LAT2, IL32, S1PR2,
IL2RG, LAP3, CCL20, PARD6B, CD38, OASL, HLA-DPB1, RP11-16E23.4, TAP1, MAK, TAPBP, B2M, RP11-468E2.4, USP4, NINJ1, IFIT3, MAP3K8, HLA-DMA, FBXO6, CXCL10, IFITM3, APOBEC3A, CD69, SENP5, EFNA1,
IGSF6, IL1RN, ADA2, FAM76A, BIRC3, LILRB1, NUDT19, RP4-781L3.1, PECAM1, TMPRSS3, RNASEK-C17orf49, IFI30, HLA-B, C1QB, PSME2, FCGR3A, HLA-DRA, RAP2B, MX1, BTN3A1, GSTK1, CD53, FMC1, PTAFR, HLA-C,
SNX22, UGT2B7, BTN3A2, CTC-454I21.3, YPEL5, ZBTB43, RUBCN, IFITM2, THEMIS2, APOL3, C1QA, TRAPPC2, PHACTR1, ST3GAL1, LCP2, TRIM69, FTLP2, LAPTM5, FAAH2, DCP1A, SERINC5, FRMD4B, SMIM22, GLUL, JAK3,
NFATC2, SP110, U2AF1L4, HLA-DRB1, CXCL3, TMPRSS4, UBE2L6, EMP2, DEPP1, MPZL3, ITGB2, CD4, HINFP, IAH1, CXCL11, HLA-DPA1, FOXP1, VPS28, MUC1, PTPRE, SERPING1, BIK, CASP1, LGALS9, MIDEAS,
ICOSLG, F11R, PDE4C, TPPP3, AKR1A1, BTN3A3, DAPP1, OAS1, MYD88, DHRS3, C6orf62, LYZ, XAF1, TAF8, SLCO3A1, VAMP8, USP18, DUSP2, HLA-DQA1, ATP6V0B, MTPAP, MED28, CSF2RA, BCL10, SLC15A3,
P2RX5-TAX1BP3, NME5, TMEM265, ICAM4, C1orf56, APOOL, PSD4, LAIR1, PTK2B, KLHL6, CXCL17, BST2, PSENEN, WTAP, TAPBPL, GEM, HCK, LILRB4, DNALI1, LGALS17A, CRIP1, STAT2, MAP3K13, PLAAT2, CLEC7A,
SERPINB9, ORAI2, ATAD3C, CARINH, CDR2L, RTP4, TM2D3, MXD1, NDUFC1, NDUFB2, TMEM176B, TNFAIP2, HLA-A, KLK8, TNFAIP6, TRAF3IP3, CSF1R, C2orf68, PPIAP2, PLAUR, COX7A1, RASEF, PLK3, HYPK, CASP10,
CCNA1, HLA-DRB2, CLEC2B, NFKBIA, DGLUCY, TRIM38, KIAA0040, PHKG2, CD14, RAB3D, OAS2, VAV1, HSPA6, STMP1, RBM23, ICAM1, MGST2, GALM, CYTH4, C1QC, CCL2, DUSP10, TAGAP, CXCL16, MAPK13,
SERPINB1, P2RX4, NLRC5, ST8SIA4, FCER1G, APOL6, C2, PSME1, CYSTM1, CLDN7, ALOX5, ACVR2A, PLSCR1, GIMAP4, CSF2, RASSF4, RP11-288G3.4, CHST15, GABPB2, PTPRC, IFIT2, ABHD16A, ZBTB25, GABARAP, MARVELD2,
RIPOR2, TNFAIP8, CTB-102L5.4, CD3G, VRK3, MPV17L, SAMSN1, ARID5B, AGR3, TLR2, SELENOK, BLOC1S3, DERL3, CTC-260F20.3, SSR4, P2RX7, VAMP5, CNDP2, PARP14, RP11-544M22.13, UBD, TYROBP, NCF4, PRDM1, FTLP5,
CMPK2, CSF2RB, TSTD1, LRMDA, FOLR1, KLF10, HARBI1, NDUFV3, PKMP5, GPNMB, ADGRE2, TASL, PIK3AP1, HLA-DMB, ZNF165, PAN3, CYBB, USP3, SLA, NR4A2, CHCHD5, ITGAL, HMGN2P4, TRAC, CD37
